Impaired Ovarian Folliculogenesis MP:0001129
Mus musculus, Enrichr library MGI Mammalian Phenotype Level 4 2024

Set type: genes associated with a phenotype
Resource: http://www.informatics.jax.org/

Genes (55):
Aqp4, Bmp15, CCDC169-SOHLH2, Cdkn1b, Cebpb, Cga, Cpeb3, Crybb2, Cyp19a1, Esr1, Esr2, Fads2, Fancc, Fancl, Fos, Foxc1, Foxl2, Foxo3, Fshb, Fshr, Ghr, Gja1, Gnrh1, Gnrhr, Hmmr,
Il33, Irs2, Kit, Kitl, Lats1, Lfng, Lhcgr, Lhx8, Mcm8, Atr, Nhlh2, Nobox, Nr2c2, Ntrk2, Ggt1, Prkaa1, Prokr2, Scai, Smad3, Sod1, Sohlh1, Spo11, Taf4b, Tbpl2, Tmco1,
Trip13, Vrk1, Wdr11, Wt1, Ybx2
